Organism: Homo sapiens
Source: Harmonizome
Gene-disease associations curated from genetic association studies

## krabbe disease
OMIM mapping confirmed by DO. [SN]. (Human Disease Ontology, DOID_10587)
Genes: GALC

## anorexia nervosa; bulimia nervosa
disease cluster belonging to disease group psych (Genetic Association Database)
Genes: HTR2A

## caffeine
A trimethylxanthine in which the three methyl groups are located at positions 1, 3, and 7. A purine alkaloid that occurs naturally in tea and coffee. (Chemical Entities of Biological Interest Ontology, CHEBI_27732)
Genes: BAZ1B, CYP1A1, CYP1A2, FANCA, PROX2

## ovulatory dysfunctions
disease cluster belonging to disease group reproduction (Genetic Association Database)
Genes: ESR1, ESR2, LHB

## trimipramine pharmakokinetics
disease cluster belonging to disease group other (Genetic Association Database)
Genes: CYP2C19, CYP2C9, CYP2D6

## barrett's esophagus
Metaplasia of the lower esophagus that is characterized by replacement of squamous epithelium with columnar epithelium, occurs especially as a result of chronic gastroesophageal reflux, and is associated with an increased risk for esophageal carcinoma. (BRENDA Tissue and Enzyme Source Ontology, BTO_0003427)
Genes: GSTM1, OGG1, SOD1

## mild homocystinuria
disease cluster belonging to disease group other (Genetic Association Database)
Genes: CBS

## mastocytosis
OMIM mapping confirmed by DO. [LS]. (Human Disease Ontology, DOID_350)
Genes: KIT

## stargardt disease
An age related macular degeneration that is characterized by progressive vision loss usually to the point of legal blindness. (Human Disease Ontology, DOID_0050817)
Genes: ABCA4

## human intelligence
disease cluster belonging to disease group aging (Genetic Association Database)
Genes: ADRB2

## jaundice
Yellow pigmentation of the skin or sclera due to bilirubin, which in turn is the result of increased bilirubin concentration in the bloodstream. (Human Phenotype Ontology, HP_0000952)
Genes: HLA-DQA1, HLA-DQB1, HLA-DRB1, HLA-DRB5, UGT1A1

## cysts; pneumothorax; syndrome
disease cluster belonging to disease group unknown (Genetic Association Database)
Genes: FLCN

## ataxia
Genes: CACNA1A, FMR1

## amitriptyline; nortriptyline
disease cluster belonging to disease group metabolic (Genetic Association Database)
Genes: CYP2D6

## hyperlipoproteinemias; hypertriglyceridemia
disease cluster belonging to disease group metabolic (Genetic Association Database)
Genes: APOA5

## luteinizing hormone
disease cluster belonging to disease group reproduction (Genetic Association Database)
Genes: CCNA2, IRS1, KCNS3, NBEA, SORCS2, USP10

## cyclophosphamide bioactivation
disease cluster belonging to disease group pharmacogenomic (Genetic Association Database)
Genes: CYP2B6

## prader-willi and angelman syndromes
disease cluster belonging to disease group other (Genetic Association Database)
Genes: OCA2

## addiction to heroin
disease cluster belonging to disease group chemdependency (Genetic Association Database)
Genes: OPRM1

## tamoxifen metabolites
disease cluster belonging to disease group pharmacogenomic (Genetic Association Database)
Genes: UGT1A10, UGT1A8, UGT2B7

## achondroplasia
An osteochondrodysplasia that results_in dwarfism which has_material_basis_in abnormal ossification of cartilage in located_in long bone. (Human Disease Ontology, DOID_4480)
Genes: COL1A1, FGFR3

## er positive
disease cluster belonging to disease group cancer (Genetic Association Database)
Genes: CDK6, TBXAS1

## antipsychotic agents
disease cluster belonging to disease group pharmacogenomic (Genetic Association Database)
Genes: EHF, SLC22A23, SLC26A9

## biliary calculi; cholelithiasis; gallstones
disease cluster belonging to disease group metabolic (Genetic Association Database)
Genes: APOE

## labor pain
Genes: GCH1

## functional differences
disease cluster belonging to disease group other (Genetic Association Database)
Genes: MLH1

## leprosy, multibacillary
Genes: HLA-DRB1

## suicidal behavior
disease cluster belonging to disease group psych (Genetic Association Database)
Genes: ESR1, HTR2A, SLC6A4, TPH1

## lansoprazole pharmacokinetics
disease cluster belonging to disease group pharmacogenomic (Genetic Association Database)
Genes: CYP2C19, CYP3A4

## periodic paralysis
Episodes of muscle weakness. (Human Phenotype Ontology, HP_0003768)
Genes: CACNA1S


Collection: GAD Gene-Disease Associations
